LIMK2 (LIM domain kinase 2)
Homo sapiens, KEA3, PhosD.All library

Content: substrates predicted by PhosD

Predicted substrates (143):
- ABI1 (abl interactor 1)
- ABL1 (ABL proto-oncogene 1, non-receptor tyrosine kinase)
- ABL2 (ABL proto-oncogene 2, non-receptor tyrosine kinase)
- AKT3 (AKT serine/threonine kinase 3)
- ARHGAP32 (Rho GTPase activating protein 32)
- ASAP1 (ArfGAP with SH3 domain, ankyrin repeat and PH domain 1)
- ASAP2 (ArfGAP with SH3 domain, ankyrin repeat and PH domain 2)
- BCAR1 (BCAR1 scaffold protein, Cas family member)
- BCR (BCR activator of RhoGEF and GTPase)
- BMX (BMX non-receptor tyrosine kinase)
- BUB1 (BUB1 mitotic checkpoint serine/threonine kinase)
- CASS4 (Cas scaffold protein family member 4)
- CBL (Cbl proto-oncogene)
- CBLB (Cbl proto-oncogene B)
- CBLC (Cbl proto-oncogene C)
- CD2AP (CD2 associated protein)
- CDK2 (cyclin dependent kinase 2)
- CFL1 (cofilin 1)
- CFL2 (cofilin 2)
- CHUK (component of inhibitor of nuclear factor kappa B kinase complex)
- CRK (CRK proto-oncogene, adaptor protein)
- CRKL (CRK like proto-oncogene, adaptor protein)
- DDX3X (DEAD-box helicase 3 X-linked)
- DDX41 (DEAD-box helicase 41)
- DDX5 (DEAD-box helicase 5)
- DDX6 (DEAD-box helicase 6)
- DLG3 (discs large MAGUK scaffold protein 3)
- DLG4 (discs large MAGUK scaffold protein 4)
- DOCK1 (dedicator of cytokinesis 1)
- DOCK3 (dedicator of cytokinesis 3)
- EFS (embryonal Fyn-associated substrate)
- EGFR (epidermal growth factor receptor)
- EPB41L3 (erythrocyte membrane protein band 4.1 like 3)
- EPHA3 (EPH receptor A3)
- EPHB2 (EPH receptor B2)
- EPHB3 (EPH receptor B3)
- ERBB2 (erb-b2 receptor tyrosine kinase 2)
- ERBB3 (erb-b2 receptor tyrosine kinase 3)
- ERBB4 (erb-b2 receptor tyrosine kinase 4)
- FGFR1 (fibroblast growth factor receptor 1)
- FGFR3 (fibroblast growth factor receptor 3)
- FLT1 (fms related receptor tyrosine kinase 1)
- FYN (FYN proto-oncogene, Src family tyrosine kinase)
- GRB2 (growth factor receptor bound protein 2)
- GRK2 (G protein-coupled receptor kinase 2)
- GRK5 (G protein-coupled receptor kinase 5)
- GSK3A (glycogen synthase kinase 3 alpha)
- HECW2 (HECT, C2 and WW domain containing E3 ubiquitin protein ligase 2)
- HIPK3 (homeodomain interacting protein kinase 3)
- HLCS (holocarboxylase synthetase)
- HUNK (hormonally up-regulated Neu-associated kinase)
- IGF1R (insulin like growth factor 1 receptor)
- IKBKB (inhibitor of nuclear factor kappa B kinase subunit beta)
- INPP5D (inositol polyphosphate-5-phosphatase D)
- INPPL1 (inositol polyphosphate phosphatase like 1)
- INSR (insulin receptor)
- IRAK1 (interleukin 1 receptor associated kinase 1)
- JAK1 (Janus kinase 1)
- JAK2 (Janus kinase 2)
- JAK3 (Janus kinase 3)
- KDR (kinase insert domain receptor)
- KIT (KIT proto-oncogene, receptor tyrosine kinase)
- LCK (LCK proto-oncogene, Src family tyrosine kinase)
- LIMK1 (LIM domain kinase 1)
- LIMK2 (LIM domain kinase 2)
- LYN (LYN proto-oncogene, Src family tyrosine kinase)
- MAP3K4 (mitogen-activated protein kinase kinase kinase 4)
- MAP4K1 (mitogen-activated protein kinase kinase kinase kinase 1)
- MAP4K5 (mitogen-activated protein kinase kinase kinase kinase 5)
- MAPK1 (mitogen-activated protein kinase 1)
- MAPK3 (mitogen-activated protein kinase 3)
- MAPK4 (mitogen-activated protein kinase 4)
- MAPK6 (mitogen-activated protein kinase 6)
- MAPK8 (mitogen-activated protein kinase 8)
- MAPK8IP2 (mitogen-activated protein kinase 8 interacting protein 2)
- MATK (megakaryocyte-associated tyrosine kinase)
- MET (MET proto-oncogene, receptor tyrosine kinase)
- MTOR (mechanistic target of rapamycin kinase)
- NCF4 (neutrophil cytosolic factor 4)
- NCK1 (NCK adaptor protein 1)
- NCKIPSD (NCK interacting protein with SH3 domain)
- NEDD9 (neural precursor cell expressed, developmentally down-regulated 9)
- NPHP1 (nephrocystin 1)
- NRK (Nik related kinase)
- NTRK1 (neurotrophic receptor tyrosine kinase 1)
- PDGFRA (platelet derived growth factor receptor alpha)
- PDGFRB (platelet derived growth factor receptor beta)
- PDPK1 (3-phosphoinositide dependent protein kinase 1)
- PEAK1 (pseudopodium enriched atypical kinase 1)
- PIK3C2B (phosphatidylinositol-4-phosphate 3-kinase catalytic subunit type 2 beta)
- PIK3CA (phosphatidylinositol-4,5-bisphosphate 3-kinase catalytic subunit alpha)
- PIK3CB (phosphatidylinositol-4,5-bisphosphate 3-kinase catalytic subunit beta)
- PIK3CD (phosphatidylinositol-4,5-bisphosphate 3-kinase catalytic subunit delta)
- PIK3R1 (phosphoinositide-3-kinase regulatory subunit 1)
- PIK3R2 (phosphoinositide-3-kinase regulatory subunit 2)
- PIK3R3 (phosphoinositide-3-kinase regulatory subunit 3)
- PLCB1 (phospholipase C beta 1)
- PRKACA (protein kinase cAMP-activated catalytic subunit alpha)
- PRKCB (protein kinase C beta)
- PRKCD (protein kinase C delta)
- PRKCQ (protein kinase C theta)
- PRKCZ (protein kinase C zeta)
- PRKDC (protein kinase, DNA-activated, catalytic subunit)
- PTK2 (protein tyrosine kinase 2)
- PTK2B (protein tyrosine kinase 2 beta)
- PTPN11 (protein tyrosine phosphatase non-receptor type 11)
- PTPN4 (protein tyrosine phosphatase non-receptor type 4)
- PTPN6 (protein tyrosine phosphatase non-receptor type 6)
- RAF1 (Raf-1 proto-oncogene, serine/threonine kinase)
- RASA1 (RAS p21 protein activator 1)
- RASGRP3 (RAS guanyl releasing protein 3)
- RET (ret proto-oncogene)
- RIN3 (Ras and Rab interactor 3)
- ROCK1 (Rho associated coiled-coil containing protein kinase 1)
- RPS6KA1 (ribosomal protein S6 kinase A1)
- SH2D3C (SH2 domain containing 3C)
- SH3KBP1 (SH3 domain containing kinase binding protein 1)
- SHANK2 (SH3 and multiple ankyrin repeat domains 2)
- SHANK3 (SH3 and multiple ankyrin repeat domains 3)
- SHB (SH2 domain containing adaptor protein B)
- SHC1 (SHC adaptor protein 1)
- SKAP2 (src kinase associated phosphoprotein 2)
- SMURF1 (SMAD specific E3 ubiquitin protein ligase 1)
- SOCS1 (suppressor of cytokine signaling 1)
- SOCS2 (suppressor of cytokine signaling 2)
- SORBS1 (sorbin and SH3 domain containing 1)
- SORBS2 (sorbin and SH3 domain containing 2)
- SRC (SRC proto-oncogene, non-receptor tyrosine kinase)
- STAP1 (signal transducing adaptor family member 1)
- STAT1 (signal transducer and activator of transcription 1)
- STAT3 (signal transducer and activator of transcription 3)
- STAT5A (signal transducer and activator of transcription 5A)
- STAT5B (signal transducer and activator of transcription 5B)
- SYK (spleen associated tyrosine kinase)
- TESK1 (testis associated actin remodelling kinase 1)
- TLN1 (talin 1)
- TNK2 (tyrosine kinase non receptor 2)
- TP53BP2 (tumor protein p53 binding protein 2)
- UBASH3A (ubiquitin associated and SH3 domain containing A)
- UBASH3B (ubiquitin associated and SH3 domain containing B)
- VAV1 (vav guanine nucleotide exchange factor 1)
- WEE1 (WEE1 G2 checkpoint kinase)
- ZAP70 (zeta chain of T cell receptor associated protein kinase 70)
